Organism: Rattus norvegicus
Source: Rat Genome Database disease ontology annotations
Evidence codes: ISO sequence orthology

Genes annotated directly (1):
- Naxe (NAD(P)HX epimerase): ISO from ClinVar PMID:25741868

Further genes annotated to more specific terms (1):
Naxd

Disease: Early-Onset Progressive Encephalopathy with Brain Edema and/or Leukoencephalopathy
This disease is an autosomal recessive severe neurometabolic disorder characterized by rapidly progressive neurologic deterioration that is usually associated with a febrile illness. Affected infants tend to show normal early development followed by acute psychomotor regression with ataxia, hypotonia, respiratory insufficiency, and seizures, resulting in coma and death in the first years of life. Brain imaging shows multiple abnormalities, including brain edema and signal abnormalities in the cortical and subcortical regions.
Identifier: DOID:9006901
Synonyms: encephalopathy, progressive, early-onset, with brain edema and/or leukoencephalopathy; PEBEL
Parent terms: is a brain edema; is a Leukoencephalopathies
Child terms with annotated genes: Early-Onset Progressive Encephalopathy with Brain Edema and/or Leukoencephalopathy 2 (1); Early-Onset Progressive Encephalopathy with Brain Edema and/or Leukoencephalopathy 1 (1)
